# fer

Organism: Homo sapiens
Source: Harmonizome dataset GeneRIF Biological Term Annotations
Set type: biological term
Association: gene-biological term associations from literature-supported statements describing functions of genes
Measurement: association by literature curation

fer (fps/fes related) tyrosine kinase. The protein encoded by this gene is a member of the FPS/FES family of non-transmembrane receptor tyrosine kinases. It regulates cell-cell adhesion and mediates signaling from the cell surface to the cytoskeleton via growth factor receptors. Alternative splicing results in multiple transcript variants. A related pseudogene has been identified on chromosome X. [provided by RefSeq, Apr 2015] (NCBI Entrez Gene Database, 2241)

Genes (9):
- STAT3 (signal transducer and activator of transcription 3)
- FES (FES proto-oncogene, tyrosine kinase)
- PTK2 (protein tyrosine kinase 2)
- HSP90AA1 (heat shock protein 90 alpha family class A member 1)
- EPO (erythropoietin)
- AR (androgen receptor)
- IL6 (interleukin 6)
- CTCFL (CCCTC-binding factor like)
- FER (FER tyrosine kinase)
